# regulation of Wnt signaling pathway

Organism: Mus musculus
Source: Gene Ontology annotations
Aspect: biological process
Further genes annotated only to more specific terms: 316
Evidence codes: IBA biological aspect of ancestor; IDA direct assay; IEA electronic annotation; IGI genetic interaction; IMP mutant phenotype; ISO sequence orthology; ISS sequence or structural similarity

Any process that modulates the frequency, rate or extent of the activity of the Wnt signal transduction pathway.

Genes annotated directly (23):
- Ankrd6 (ankyrin repeat domain 6): involved in, IBA
- Asb15 (ankyrin repeat and SOCS box-containing 15): involved in, IBA
- Asb3 (ankyrin repeat and SOCS box-containing 3): involved in, IBA
- Axin2 (axin 2): acts upstream of or within, IDA PMID:9554852
- Cmah (cytidine monophospho-N-acetylneuraminic acid hydroxylase): involved in, ISO
- Dcdc2a (doublecortin domain containing 2a): involved in, ISS; ISO
- Dkk1 (dickkopf WNT signaling pathway inhibitor 1): acts upstream of or within, IMP (regulates Wnt signaling pathway) PMID:17127040
- Foxl1 (forkhead box L1): acts upstream of or within, IMP PMID:11555641
- Gskip (GSK3B interacting protein): involved in, ISS; IBA; IEA; ISO
- Hm629797 (cDNA sequence HM629797): acts upstream of or within, IMP PMID:22665494
- Hnf1a (HNF1 homeobox A): acts upstream of or within, IGI with Lef1 PMID:10090727 | involved in, IEA
- Hnf1b (HNF1 homeobox B): acts upstream of or within, IMP PMID:20040500 | involved in, IEA
- Itga3 (integrin alpha 3): involved in, IEA; ISO
- Klf15 (Kruppel-like transcription factor 15): acts upstream of or within, IMP (occurs in heart) PMID:31582141
- Lef1 (lymphoid enhancer binding factor 1): acts upstream of or within, IGI with Hnf1a PMID:10090727
- Mdfi (MyoD family inhibitor): involved in, IDA PMID:12192039; IBA
- Mdfic (MyoD family inhibitor domain containing): involved in, IBA; IEA; ISO
- Plpp3 (phospholipid phosphatase 3): acts upstream of or within, IDA PMID:12925589
- Sfrp2 (secreted frizzled-related protein 2): involved in, IDA PMID:9391078
- Snx3 (sorting nexin 3): involved in, ISS; ISO
- Stk11 (serine/threonine kinase 11): acts upstream of or within, IMP (regulates Wnt signaling pathway) PMID:18381428 | involved in, IBA
- Tmem237 (transmembrane protein 237): involved in, IMP PMID:22152675; ISO
- Vangl2 (VANGL planar cell polarity 2): acts upstream of or within, IMP PMID:24302887

Shown not to apply (1):
- Dact2 (dishevelled-binding antagonist of beta-catenin 2): involved in, IDA PMID:17197390

Identifier: GO:0030111
Synonyms: regulation of frizzled signaling pathway; regulation of frizzled signalling pathway; regulation of Wnt receptor signaling pathway; regulation of Wnt receptor signalling pathway; regulation of Wnt-activated signaling pathway
Parent terms: is a regulation of signal transduction
Regulates: regulates Wnt signaling pathway
Child terms with annotated genes: positive regulation of Wnt signaling pathway (153); negative regulation of Wnt signaling pathway (173); regulation of canonical Wnt signaling pathway (264); regulation of non-canonical Wnt signaling pathway (29)
